Organism: Homo sapiens
Source: miEAA, miRPathDB GO Biological process mature

microRNAs (5):
- hsa-miR-153-3p
- hsa-miR-3129-3p
- hsa-miR-410-3p
- hsa-miR-5583-5p
- hsa-miR-605-5p

microRNA set: positive regulation of ureteric bud formation
